Organism: Mus musculus
Source: miEAA, miRTarBase mature

microRNAs (8):
- mmu-miR-1199-5p
- mmu-miR-764-3p
- mmu-miR-709
- mmu-miR-329-3p
- mmu-miR-298-5p
- mmu-miR-546
- mmu-miR-1843b-5p
- mmu-miR-362-3p

microRNA set: Ggcx
